motor neuron axon guidance (GO:0008045)
Caenorhabditis elegans, WormEnrichr library Coexpression Predicted GO Biological Process 2018

Set type: genes predicted for the term from their co-expression with genes already linked to it

Genes (200):
aat-3, acy-1, acy-3, aex-3, afd-1, ajm-1, alg-1, apa-2, apl-1, atf-2, atgp-1, B0198.3, bicd-1, blmp-1, bug-1, C24A8.6, cam-1, cbp-1, cdh-3, cdh-4, ced-11, cfi-1, cgef-1, chd-3, che-3,
clec-78, cnt-2, coh-1, col-76, col-99, cpna-5, crb-1, cst-2, daf-19, daf-3, daf-8, ddr-1, deb-1, dep-1, dgk-1, dgn-1, dlg-1, dpy-22, dpy-23, dre-1, dys-1, ebax-1, efn-2, egl-10, egl-19,
egl-2, egl-30, egl-44, egl-46, egl-8, elks-1, emb-9, epi-1, eps-8, exc-5, exc-7, F14B4.1, F43B10.1, F47G4.4, fmi-1, frm-2, frm-3, ftt-2, gap-2, gbb-1, gck-4, gei-4, gid-2, gpb-1, grdn-1,
grh-1, hbl-1, hda-4, hif-1, hlb-1, hlh-30, hmr-1, hst-3.2, jac-1, jmjd-3.1, jnk-1, jph-1, klc-2, kpc-1, lad-2, lam-1, lam-2, ldb-1, let-2, let-526, let-805, lgl-1, lin-14, lin-17, lin-2,
lin-59, lrch-1, lrk-1, lrp-2, mab-20, madd-2, magi-1, mapk-15, mca-3, mig-10, mig-15, mig-6, mrp-1, myrf-2, nab-1, nhr-3, nlg-1, nsy-1, olrn-1, pac-1, par-1, pat-2, pha-4, plc-1, plx-1,
plx-2, pry-1, ptp-3, ptrn-1, R09E10.5, rbc-1, rgl-1, rpm-1, rrc-1, sad-1, sam-10, sax-3, sdn-1, sea-2, sec-16A.2, set-16, shn-1, slo-1, slt-1, sma-1, sma-9, snf-1, spc-1, src-1, sup-12,
sup-26, sup-37, syd-1, syd-2, syg-1, syg-2, T04B8.5, tax-6, ten-1, tln-1, toca-1, tol-1, tpa-1, tsp-14, ttx-1, tub-2, twk-11, uig-1, unc-10, unc-103, unc-112, unc-13, unc-16, unc-18, unc-2,
unc-33, unc-36, unc-41, unc-44, unc-5, unc-51, unc-53, unc-6, unc-68, unc-70, unc-73, unc-79, unc-82, unc-83, unc-9, vab-1, vab-10, vab-19, vab-3, vps-50, Y67D8C.9, zag-1, zfh-2, zfp-1, zoo-1
